# autosomal dominant intellectual developmental disorder 36

Organism: Mus musculus
Source: Alliance of Genome Resources disease annotations
Evidence codes: IEA electronic annotation

An autosomal dominant intellectual developmental disorder that has material basis in an autosomal dominant mutation of the PPP2R1A gene on chromosome 19q13.41.

Associated genes (1):
- Ppp2r1a (protein phosphatase 2, regulatory subunit A, alpha): implicated via orthology, IEA based on PPP2R1A (Hsa)

Identifier: DOID:0070066
Synonyms: autosomal dominant mental retardation 36; autosomal dominant non-syndromic intellectual disability 36; HJS2; Houge-Janssens syndrome 2; MICROCEPHALY-CORPUS CALLOSUM HYPOPLASIA-INTELLECTUAL DISABILITY-FACIAL DYSMORPHISM SYNDROME; MRD36
Parent terms: is a autosomal dominant intellectual developmental disorder; is a Houge-Janssens Syndrome
